Gene list: PMC2702319__F4
Species: Homo sapiens
Database: Harmonizome dataset PFOCR Pathway Figure Associations 2023
Description: Distributions of the orthologous gene groups containing duplicate genes that arose through 3R-WGD (shown as gray boxes) in the network diagrams (Pathway Figure Optical Character Recognition, )
Study: PMC2702319
Link: https://pfocr.wikipathways.org/figures/PMC2702319__F4.html
Set type: pathway

Genes (8):
ACLY CAMK4 DLD DLST CLYBL CS OGDH FH
